# Gitelman syndrome

Organism: Homo sapiens
Source: GenCC gene-disease validity submissions

Genes (2):
- SLC12A3 (solute carrier family 12 member 3): strong (autosomal recessive, Labcorp Genetics (formerly Invitae)) PMID:8528245 PMID:11408395; supportive (autosomal recessive, Orphanet) PMID:22169961 PMID:22990302; strong (autosomal recessive, PanelApp Australia) PMID:8528245 PMID:11102542; definitive (autosomal recessive, Natera)
- CLCNKB (chloride voltage-gated channel Kb): supportive (autosomal recessive, Orphanet) PMID:18667063 PMID:19265611

Identifier: MONDO:0009904
